Organism: Arabidopsis thaliana
Source: Gene Ontology annotations
Aspect: molecular function
Evidence codes: EXP inferred from experiment; IDA direct assay; IEA electronic annotation

Genes annotated directly (3):
- AOR (Oxidoreductase, zinc-binding dehydrogenase family protein): enables, IDA PMID:21169366
- AT5G16990 (Zinc-binding dehydrogenase family protein): enables, IEA
- AER (alkenal reductase): enables, EXP PMID:12514241; EXP PMID:16299173; EXP PMID:17028190; EXP PMID:26678323; 1 more

GO term: 2-alkenal reductase (NADPH) activity
Catalysis of the reaction: n-alkanal + NADP+ = alk-2-enal + NADPH + H+.
Identifier: GO:0035798
Synonyms: NADPH:2-alkenal alpha,beta-hydrogenase activity
Parent terms: is a 2-alkenal reductase [NAD(P)H] activity
